Flavobacterium frigidimaris: curated Gene Ontology annotations
Source: UniProt-GOA
Evidence codes: EXP inferred from experiment

L-malate dehydrogenase (NAD+) activity (molecular function, GO:0030060)
- mdh (Malate dehydrogenase): enables, EXP PMID:16306697
